# PAX5

Organism: Homo sapiens
Source: miEAA, TransmiR Transcription factors precursor

microRNAs (269):
hsa-mir-3183, hsa-mir-7843, hsa-mir-4786, hsa-mir-6732, hsa-mir-1843, hsa-mir-4256, hsa-mir-195, hsa-mir-6089-2, hsa-mir-5006, hsa-mir-1825, hsa-mir-5188, hsa-mir-4775, hsa-mir-6882, hsa-mir-29b-2, hsa-mir-7109, hsa-mir-151a, hsa-mir-12129, hsa-mir-12126, hsa-mir-33a, hsa-mir-4659b, hsa-mir-3191, hsa-mir-365a, hsa-mir-4492, hsa-let-7c, hsa-mir-6871,
hsa-mir-548o, hsa-mir-146a, hsa-mir-7161, hsa-mir-497, hsa-mir-16-1, hsa-mir-5009, hsa-mir-6859-1, hsa-mir-6793, hsa-mir-3146, hsa-mir-941-1, hsa-mir-6514, hsa-mir-6752, hsa-mir-5194, hsa-mir-4477b, hsa-mir-1302-10, hsa-mir-548s, hsa-mir-24-2, hsa-mir-661, hsa-mir-6869, hsa-mir-3130-2, hsa-mir-591, hsa-mir-6746, hsa-mir-1296, hsa-mir-181c, hsa-mir-4774,
hsa-mir-548h-2, hsa-mir-4292, hsa-mir-4457, hsa-mir-139, hsa-mir-4645, hsa-mir-6766, hsa-mir-3128, hsa-mir-6888, hsa-mir-6089-1, hsa-mir-3173, hsa-mir-941-3, hsa-mir-5697, hsa-mir-4516, hsa-mir-6529, hsa-mir-568, hsa-mir-3912, hsa-mir-4640, hsa-mir-6872, hsa-mir-3115, hsa-mir-4748, hsa-mir-12130, hsa-mir-3198-1, hsa-mir-6791, hsa-mir-4511, hsa-mir-562,
hsa-mir-4660, hsa-mir-3675, hsa-mir-9-2, hsa-mir-27a, hsa-mir-6796, hsa-mir-3190, hsa-mir-762, hsa-mir-7856, hsa-mir-10392, hsa-mir-1539, hsa-mir-4489, hsa-mir-155, hsa-mir-4736, hsa-mir-4487, hsa-mir-6819, hsa-mir-125b-2, hsa-mir-492, hsa-mir-4453, hsa-mir-6835, hsa-mir-6776, hsa-mir-30b, hsa-mir-5094, hsa-mir-6810, hsa-mir-6782, hsa-mir-8075,
hsa-mir-4512, hsa-mir-3662, hsa-mir-1302-3, hsa-mir-3648-2, hsa-mir-6762, hsa-mir-1183, hsa-mir-612, hsa-mir-4506, hsa-mir-6848, hsa-mir-10398, hsa-mir-939, hsa-mir-5684, hsa-mir-1292, hsa-mir-4462, hsa-mir-6512, hsa-mir-1538, hsa-mir-5571, hsa-mir-4651, hsa-mir-589, hsa-mir-583, hsa-mir-1207, hsa-mir-1234, hsa-mir-548c, hsa-mir-8082, hsa-mir-15a,
hsa-mir-26b, hsa-mir-4432, hsa-mir-1273c, hsa-mir-941-5, hsa-mir-339, hsa-mir-4685, hsa-mir-4741, hsa-mir-1304, hsa-mir-6726, hsa-mir-6808, hsa-mir-4749, hsa-mir-4458, hsa-mir-3180-5, hsa-mir-10396a, hsa-mir-941-2, hsa-mir-4688, hsa-mir-629, hsa-mir-4538, hsa-mir-4469, hsa-mir-4539, hsa-mir-6125, hsa-mir-4723, hsa-mir-6737, hsa-mir-4687, hsa-mir-181b-2,
hsa-mir-193b, hsa-mir-4448, hsa-mir-4782, hsa-mir-4517, hsa-mir-3140, hsa-mir-4755, hsa-mir-4425, hsa-mir-3150b, hsa-mir-6743, hsa-mir-6801, hsa-mir-181a-2, hsa-mir-6837, hsa-mir-6859-3, hsa-mir-23a, hsa-mir-5190, hsa-mir-378a, hsa-mir-99a, hsa-mir-1226, hsa-mir-1302-2, hsa-mir-3681, hsa-mir-4519, hsa-mir-6849, hsa-mir-484, hsa-mir-7847, hsa-mir-128-1,
hsa-mir-4326, hsa-mir-5787, hsa-mir-558, hsa-mir-548d-1, hsa-mir-6505, hsa-mir-663a, hsa-mir-6883, hsa-mir-4485, hsa-mir-4641, hsa-mir-4644, hsa-mir-4646, hsa-mir-4440, hsa-mir-648, hsa-mir-621, hsa-mir-499a, hsa-mir-1243, hsa-mir-8072, hsa-mir-4523, hsa-mir-4507, hsa-mir-4518, hsa-mir-941-4, hsa-mir-4799, hsa-mir-576, hsa-mir-153-1, hsa-mir-569,
hsa-mir-5687, hsa-mir-95, hsa-mir-628, hsa-mir-1248, hsa-mir-548a-3, hsa-mir-1915, hsa-mir-6785, hsa-mir-4496, hsa-mir-4467, hsa-mir-6855, hsa-mir-7976, hsa-mir-4515, hsa-mir-6787, hsa-mir-573, hsa-mir-3616, hsa-mir-638, hsa-mir-3605, hsa-mir-5087, hsa-mir-3177, hsa-mir-6881, hsa-mir-1225, hsa-mir-6755, hsa-mir-937, hsa-mir-766, hsa-mir-647,
hsa-mir-3136, hsa-mir-4498, hsa-mir-1302-11, hsa-mir-619, hsa-mir-11401, hsa-mir-29c, hsa-mir-3150a, hsa-mir-548u, hsa-mir-5090, hsa-mir-4655, hsa-mir-544b, hsa-mir-550a-1, hsa-mir-1278, hsa-mir-1914, hsa-mir-6756, hsa-mir-4796, hsa-mir-1203, hsa-mir-641, hsa-mir-579, hsa-mir-6751, hsa-mir-6844, hsa-mir-5001, hsa-let-7i, hsa-mir-16-2, hsa-mir-15b,
hsa-mir-636, hsa-mir-6825, hsa-mir-3142, hsa-mir-6499, hsa-mir-4537, hsa-mir-181d, hsa-mir-3975, hsa-mir-12136, hsa-mir-6854, hsa-mir-4310, hsa-mir-7112, hsa-mir-6070, hsa-mir-4422, hsa-mir-30d, hsa-mir-4278, hsa-mir-548t, hsa-mir-6511b-1, hsa-mir-548e, hsa-mir-1244-1
